# FAM162A

Organism: Homo sapiens
Source: Harmonizome dataset Pathway Commons Protein-Protein Interactions
Set type: interacting protein
Association: protein-protein associations from low-throughput or high-throughput protein-protein interaction data
Measurement: association by data aggregation

family with sequence similarity 162, member A.  (NCBI Entrez Gene Database, 26355)

Genes (315):
ABHD12 ACOT8 ACTB ADRB2 AFG3L2 AIFM1 ALG1 ALYREF ARCN1 ARL8A ASPH ATP1A1 ATP1B3 ATP2A2 ATP5F1A ATP5F1C ATP5F1D ATP5MF ATP5MG ATP5MK ATP5PB ATP5PD ATP5PF ATP5PO ATXN10
ATXN2L AUP1 AURKB BAG2 BAX BCAP31 BSG BZW1 C1QBP C3 CALM1 CANX CAVIN1 CCDC124 CCDC47 CCDC85C CCT2 CCT5 CCT7 CDIPT CEPT1 CHCHD3 CHCHD6 CHP1 CLPB
CLPP CLPX CLTA COX17 COX4I1 COX5A COX6C COXFA4 CPT2 CSE1L CYB5B CYB5R3 DAD1 DHCR7 DHRS7 DHRS7B DNAJA1 DNAJA2 DNAJA4 DNAJC11 DNAJC7 DPM1 ECPAS EEF1B2 EEF1G
EEF2 EIF2S1 EIF4A1 ELOB ELOC EMD EPHX1 EPRS1 ERLIN2 ESYT2 FAM186B FANCD2 FANCI FKBP8 GCN1 GID8 GIGYF1 GNB3 GTF3C3 GTF3C5 HACD3 HACL1 HADHA HADHB HM13
HNRNPD HNRNPDL HNRNPK HNRNPM HSD17B12 HSP90AA1 HSP90AB1 HSPA6 HSPBP1 IARS1 IKBKE IMMT IMPDH2 IRAK1 IRS4 IWS1 KPNA2 KPNB1 KRTCAP2 LAMP1 LETM1 LMAN1 LMAN2 LRPPRC LYPLAL1
M6PR MAD2L1 MAIP1 MARS1 MLF2 MLLT11 MMS19 MRPL22 MTA2 NAP1L1 NDUFA13 NDUFA5 NDUFA8 NDUFAF3 NDUFAF4 NDUFS3 NDUFS7 NIPSNAP1 NOMO3 NUCLEOLIN NUP205 OSBPL8 PABPC1 PARP1 PCBP1
PCBP2 PCNA PCYOX1 PGRMC1 PGRMC2 PHB1 PHB2 PHGDH PNKD POLDIP2 POLR2H PPP2CB PPP2R1A PPP2R1B PPP2R5C PPP6C PRKDC PSMD2 PSMD6 PTRH2 RAB10 RAB11A RAB14 RAB1B RAB21
RAB5C RAB6A RAB7A RAD23A RANBP1 RANBP9 RBBP4 RCN2 RFT1 RMDN3 RPL12 RPL13 RPL15 RPL17 RPL18 RPL19 RPL21 RPL22 RPL23 RPL23A RPL26 RPL27 RPL29 RPL3 RPL35
RPL36 RPL4 RPL5 RPL6 RPL7 RPL8 RPLP1 RPLP2 RPN1 RPN2 RPS14 RPS27 RPS28 RPS3A RPS4X RPS6 RPSA RUVBL1 RUVBL2 SACM1L SCAMP3 SCO2 SDF4 SDHA SEC22B
SEC61A1 SEC61B SERBP1 SFXN1 SKP1 SLC16A1 SLC1A5 SLC25A1 SLC25A10 SLC25A11 SLC25A12 SLC25A13 SLC25A18 SLC25A3 SLC25A4 SLC25A5 SLC25A6 SLC37A4 SLC3A2 SMC4 SNRPF SPTLC1 SRPRB SRRT SRSF2
SSR1 SSR3 SSR4 ST13 STAT2 STAT3 STIP1 STOML2 STUB1 SV2A SYNGR1 SYNJ2BP TAGLN2 TARS2 TECR TFRC TIMM10 TIMM23 TIMM23B TIMM50 TM9SF2 TM9SF4 TMED10 TMED2 TMEM109
TMEM205 TMEM33 TMX1 TNPO2 TNPO3 TNS2 TOMM22 TOMM70 TRIM28 TTC1 TUBB TUBB2A TUBB3 TUBB4A TUBB4B TUBB6 TXN UBC UBE2C UBL4A UFL1 UQCRC1 UQCRC2 USP7 VAMP3
VAPA VAT1 VDAC1 VDAC2 VIM XPO1 XPO5 XPOT XRCC5 YBX1 YWHAB YWHAE YWHAZ ZMPSTE24 ZNG1F

Link: http://www.ncbi.nlm.nih.gov/gene/26355
